Organism: Bos taurus
Source: Gene Ontology annotations
Aspect: molecular function
Evidence codes: IBA biological aspect of ancestor; IEA electronic annotation

Genes annotated directly (1):
- NAT1: enables, IEA; IBA

GO term: arylamine N-acetyltransferase activity
Catalysis of the reaction: acetyl-CoA + an arylamine = CoA + an N-acetylarylamine.
Identifier: GO:0004060
Parent terms: is a N-acetyltransferase activity
